Disease: smallpox
Species: Caenorhabditis elegans
Database: Alliance of Genome Resources disease annotations
Description: A viral infectious disease that results in infection located in skin, has material basis in Variola virus (Orthopoxvirus variola), which is transmitted by droplets from oral, nasal or pharyngeal mucosa, transmitted by contact with the body fluids, or transmitted by fomites. The infection results in formation of lesions, first on the face, hands and forearms and later on the trunk.
Identifier: DOID:8736
Synonyms: variola; variolas
Parent terms: is a milker's nodule; is a Viral Skin Diseases
Evidence codes: IEA electronic annotation

Associated genes (1):
- mthf-1 (putative methylenetetrahydrofolate reductase (NADPH)): implicated via orthology, IEA based on MTHFR (Hsa)
